Organism: Homo sapiens
Source: ChEA3 tissue library, breast
Content: genes co-expressed with the factor in samples of this tissue

Co-expressed genes (300):
MRPL53P1, ELL, BRAF, NDUFB4P2, IL21R, KIAA0513, RP11-474L11.5, FNDC8, CCDC136, TRIM51G, RP11-324J13.3, GTF2F2P2, TRIM51DP, AC003045.1, ZNF92P2, HMGB1P25, COX6B1P5, RPS26P34, FAR2P3, RP11-149F8.3, RPS15AP32, HLA-DRB7, RP11-403N16.5, RP11-119H12.3, ATP7A,
UBE2V1P1, RP11-288G3.3, RP11-296P7.4, BCRP7, IGLVVI-22-1, AC007279.2, BCL2, RPS10P20, ADH7, TMBIM7P, CTD-2501B8.1, YBX1P3, HNRNPCL1, ATP5MGP2, RP11-296E7.1, ARHGAP10, AC009065.1, SERPINI2, TRGC2, TTLL13, AGGF1P3, RP1-59B16.1, LA16C-431H6.6, ESS2, HLA-DPB2,
RPS4XP9, RPS26P47, CHRNG, WASHC2EP, ZSCAN16, LGALS9DP, NXNL2, RPL23AP35, CTC-340A15.1, GRAMD4P7, MYL12AP1, BRAFP1, CTD-3233P19.8, AC009362.2, YBX1P6, OR6K1P, RP3-417G15.1, GAPDHP39, HNRNPCP8, RP11-25H11.1, CTD-2313J17.3, SIGLEC10, IGHV1OR15-3, RP11-330L19.1, RNF10,
NMRK1, TRAV6, RP5-1041C10.3, PAF1, RPS24P6, HLA-DPB1, RP11-168J18.6, RP11-849F2.10, FAM197Y9, RAX2, RP11-271C24.3, CRAMP1, TRGV5, CEMIP2, RP11-10F11.2, YBX1P10, RP11-307L3.2, RP11-65N13.6, HNRNPA3P2, SLC6A16, RP11-561N12.2, RP3-393P12.1, CTD-2561J22.2, GAPDHP20, RP11-264F23.1,
MYL12BP3, KLF2P4, NOTCH2P1, TOM1, ZNF101P2, RP11-52B19.10, ST6GAL2, SPMAP2L, CTD-2285G11.1, ISG20L2, NLRP11, FTLP2, RBMXP4, RP11-409K15.1, YBX1P1, DADB-127H9.10, SF3A3P1, PPP4R3B, GGA3, GS1-124K5.10, DAOA, DCAKD, PUS1, NUTM2G, PPEF1,
ZNF728, MARK2, MRPL27, AC007969.5, SERINC4, TNFSF12, SPATA6, TMEM178B, NLE1, C10orf143, GABRA4, SAMD3, SLC25A44, DENND4B, RP3-509L4.3, IFT56, RP11-262D11.2, MTCO1P28, RPS15P5, TESK1, MKRN3, ZNF442, FASLG, CXorf38, TIAM2,
DNAJC5B, SSX13P, RP11-548H18.2, AC010733.5, SRP54-AS1, RSL24D1P1, ZNF394, EPHA8, LGI1, POU4F2, ZNF519P3, RAMACL, HLA-DRB8, SMIM11B, RPL31P52, KANSL1, FAM193B, GOLGA2P11, AUH, ZNF107, YBX1P2, PRDM5, TMEM184B, LPCAT4, CYTH2,
DUTP6, RP6-159A1.2, WBP2NL, NPIPB8, NSUN4, ZNF875, HOATZ, PRSS53, AC010886.2, EIF3EP2, RPS10P5, SGSM1, SSX2B, RGPD3, DAMA-236L13.20, RP11-401N16.2, GUSBP3, BTLA, FKBP6, RRP12, AC060834.2, RPS4XP7, TRIM51, RP3-375P9.2, MYL12BP1,
RP11-619A10.1, RPS26P4, ODAD4, RP11-718B12.1, NAA30, NPIPB9, SMG1P6, SLC24A4, CTD-2643K12.1, ZFP82, PLEKHG7, DENND2D, MYL12BP2, RPS26P6, RP5-827C21.1, SMG1P2, HNRNPA1P6, INSRR, HNRNPA1L2, RPS10P14, RP11-389O22.5, ZNF492, NBPF10, AGFG2, EHMT1,
RP11-383G10.3, RP11-212P7.1, RP11-401E5.2, RP11-760D2.13, ZNF34, PRCD, FAR2P2, ZNF767P, RPS10P3, LINGO3, ACTBP9, YBX1P5, PTMAP8, ZNF821, NLK, PRDM2, CREBBP, SRCAP, NR2E1, CDKAL1, ZNF849P, POLR2J3, HLX, TOP3B, TNFRSF18,
BCRP4, WSCD1, LRCH4, GTPBP1, SSX3, ADCY10P1, HDAC7, KMT2D, SMPD4, DNM1P46, ADGRE2, RP11-392O18.2, CHPF2, CARNS1, STK35, TNFRSF13B, PNLIPRP1, PML, CTB-50L17.2, COQ10A, RPL23AP66, AL049794.1, MTND1P8, GABRA1, FAM27E2,
PHC1P1, RP1-130L23.1, TNIK, MMS22L, POLR2MP1, ELP4, RP11-209M4.1, C10orf67, FTLP3, RP11-483G21.3, HLA-J, ZNF91, TNPO3, PLN, RP11-548K12.2, RALGAPA1P1, RP11-274B21.2, LRRC3, PARP16, RAB33B, HS1BP3, EPHX3, PPP1R1C, DGKB, MORN1

Transcription factor: ZNF746 (zinc finger protein 746)
